# crossed form four-way junction DNA binding

Organism: Rattus norvegicus
Source: Gene Ontology annotations
Aspect: molecular function
Evidence codes: IDA direct assay

Binding to a DNA segment containing the crossed form of a four-way junction, also known as a Holliday junction, a structure where two DNA double strands are held together by reciprocal exchange of two of the four strands, one strand each from the two original helices. The crossed form of a four-way junction cannot be diagrammed without any of the strands crossing over, and instead contains a single crossover between two of the strands.

Genes annotated directly (1):
- Hmgb1 (high mobility group box 1): enables, IDA PMID:10962007

Identifier: GO:0000402
Synonyms: crossed form Holliday junction binding
Parent terms: is a four-way junction DNA binding
